PMC10451232__F4
Homo sapiens, Harmonizome dataset PFOCR Pathway Figure Associations 2024

Transcriptomic changes in p53-associated apoptotic signaling in burn-wound-healing pathway (Pathway Figure Optical Character Recognition, )

Study: PMC10451232
Link: https://pfocr.wikipathways.org/figures/PMC10451232__F4.html
Set type: pathway
Association: protein-pathway associations extracted from figures in published literature
Measurement: association by literature curation

Genes (19):
- CCL4 (C-C motif chemokine ligand 4)
- TNF (tumor necrosis factor)
- BCL2 (BCL2 apoptosis regulator)
- HAL (histidine ammonia-lyase)
- CASP3 (caspase 3)
- APAF1 (apoptotic peptidase activating factor 1)
- BAX (BCL2 associated X, apoptosis regulator)
- BAK1 (BCL2 antagonist/killer 1)
- BID (BH3 interacting domain death agonist)
- IGF1 (insulin like growth factor 1)
- PMAIP1 (phorbol-12-myristate-13-acetate-induced protein 1)
- CASP8 (caspase 8)
- CASP9 (caspase 9)
- HGF (hepatocyte growth factor)
- NFKB1 (nuclear factor kappa B subunit 1)
- MDM2 (MDM2 proto-oncogene)
- BOK (BCL2 family apoptosis regulator BOK)
- TP53 (tumor protein p53)
- JUN (Jun proto-oncogene, AP-1 transcription factor subunit)
